gap junction channel activity involved in AV node cell-bundle of His cell electrical coupling
Sus scrofa, Gene Ontology annotations

A wide pore channel activity that enables a direct cytoplasmic connection from an AV node cell to a bundle of His cell. The gap junction passes electrical signals between the cells contributing to cardiac conduction.

Identifier: GO:0086077
Synonyms: gap junction channel activity involved in atrioventricular node cell-bundle of His cell electrical coupling
Parent terms: is a gap junction channel activity involved in cardiac conduction electrical coupling
Aspect: molecular function
Evidence codes: IEA electronic annotation

Genes annotated directly (2):
- GJC1 (gap junction protein gamma 1): enables, IEA
- GJA5 (gap junction protein alpha 5): enables, IEA
